Relations of Homo sapiens SIDT1 in curated interaction databases, through Pathway Commons

SIDT1 interacts with NEK4 (IntAct/BioGRID) [PMID 25798074]; PRKN (BioGRID) [PMID 35256949].